GO term: L-valine transmembrane transport
Species: Escherichia coli K-12
Database: Gene Ontology annotations
Description: The directed movement of L-valine across a membrane.
Identifier: GO:1903785
Parent terms: is a valine transport; is a L-alpha-amino acid transmembrane transport
Child terms with annotated genes: L-valine import across plasma membrane (1)
Aspect: biological process
Evidence codes: IBA biological aspect of ancestor; IDA direct assay; IEA electronic annotation; IMP mutant phenotype; NAS non-traceable author statement

Genes annotated directly (8):
- livH (branched chain amino acid/phenylalanine ABC transporter membrane subunit LivH): acts upstream of or within, IMP PMID:323236 | involved in, IBA
- livG (branched chain amino acid/phenylalanine ABC transporter ATP binding subunit LivG): acts upstream of or within, IDA PMID:14702302 | involved in, IEA
- ygaZ (L-valine exporter, YgaZ component): acts upstream of or within, IDA PMID:17463081 | involved in, NAS PMID:17463081; IBA
- ygaH (L-valine exporter, YgaH component): acts upstream of or within, IDA PMID:17463081 | involved in, NAS PMID:17463081
- brnQ (branched chain amino acid transporter BrnQ): involved in, IEA
- livF (branched chain amino acid/phenylalanine ABC transporter ATP binding subunit LivF): acts upstream of or within, IDA PMID:14702302
- livM (branched chain amino acid/phenylalanine ABC transporter membrane subunit LivM): acts upstream of or within, IDA PMID:14702302
- yjeH (L-methionine/branched chain amino acid exporter): acts upstream of or within, IMP PMID:26319875

Complexes and other annotated entities (1):
- ygaZH putative valine exporter complex: involved in, NAS PMID:17463081
